Organism: Homo sapiens
Source: GenCC gene-disease validity submissions

Genes (1):
- NUP107 (nucleoporin 107): limited (autosomal recessive, Ambry Genetics); strong (autosomal recessive, Labcorp Genetics (formerly Invitae)) PMID:250980 PMID:251102

Disease: ovarian dysgenesis 6
Identifier: MONDO:0054850
